Organism: Homo sapiens
Source: Enrichr library Rummagene kinases
Set type: gene sets mined from supplementary tables of open-access papers
Resource: https://rummagene.com/

Genes (27):
ARID1B, AXL, BRCA1, CCND2, CDKN1A, CRKL, DICER1, EPHA5, ESR1, FANCM, FGFR4, GAB2, GAB4, HNF1A, INPP4B, KEAP1, MCL1, NOTCH2, PAX5, PIK3CG, PTCH1, RARA, ROS1, SETD2, SRC,
TMEM127, VHL

Gene list: PMC8522100-12967 2021 3108 MOESM1 ESM.docx-0-ABL2 ABL2
Study: PMC8522100
